# negative regulation of G protein-coupled receptor internalization

Organism: Rattus norvegicus
Source: Gene Ontology annotations
Aspect: biological process
Evidence codes: IEA electronic annotation; ISO sequence orthology

Any process that stops, prevents or reduces the frequency, rate or extent of G protein-coupled receptor internalization.

Genes annotated directly (2):
- Necab2 (N-terminal EF-hand calcium binding protein 2): involved in, IEA; ISO
- Ubqln2 (ubiquilin 2): involved in, IEA; ISO

Identifier: GO:1904021
Synonyms: down regulation of G-protein coupled receptor internalization; down-regulation of G-protein coupled receptor internalization; downregulation of G-protein coupled receptor internalization; negative regulation of G-protein coupled receptor internalization
Parent terms: is a negative regulation of receptor internalization; is a regulation of G protein-coupled receptor internalization
Regulates: negatively regulates G protein-coupled receptor internalization
